I-BET151
Homo sapiens, DGIdb

Targets (6):
- BRD2 (bromodomain containing 2): inhibitor; GuideToPharmacology
- BRD3 (bromodomain containing 3): inhibitor; GuideToPharmacology
- BRD4 (bromodomain containing 4): inhibitor; DTC, GuideToPharmacology
- DNMT3A (DNA methyltransferase 3 alpha): JAX-CKB
- KMT2A (lysine methyltransferase 2A): JAX-CKB
- NRAS (NRAS proto-oncogene, GTPase): JAX-CKB
